Organism: Homo sapiens
Source: MSigDB 2026.2.Hs, GO biological process

Members (6):
ITGA6, ITGB4, KRT84, MSX1, PRICKLE1, RSPO4

Set: GOBP_NAIL_DEVELOPMENT
nail development
Exact source: GO:0035878
